# regulation of mRNA stability

Organism: Macaca mulatta
Source: Gene Ontology annotations
Aspect: biological process
Evidence codes: IBA biological aspect of ancestor; IEA electronic annotation

Any process that modulates the propensity of mRNA molecules to degradation. Includes processes that both stabilize and destabilize mRNAs.

Genes annotated directly (4):
- CARHSP1 (calcium regulated heat stable protein 1): involved in, IBA; IEA
- PUM1 (pumilio RNA binding family member 1): involved in, IBA; IEA
- PUM2 (pumilio RNA binding family member 2): involved in, IEA; IBA
- ZC3H14 (zinc finger CCCH-type containing 14): involved in, IEA; IBA

Genes annotated directly: involved in, IEA (21):
- DHX36 (DEAH-box helicase 36)
- PIAS4 (protein inhibitor of activated STAT 4)
- ALKBH5 (alkB homolog 5, RNA demethylase)
- HNRNPD (heterogeneous nuclear ribonucleoprotein D)
- ELAVL1 (ELAV like RNA binding protein 1)
- ZFP36 (ZFP36 ring finger protein)
- RBM33 (RNA binding motif protein 33)
- RC3H1 (ring finger and CCCH-type domains 1)
- ZFP36L1 (ZFP36 ring finger protein like 1)
- METTL16 (methyltransferase 16, RNA N6-adenosine)
- SAMD4B (sterile alpha motif domain containing 4B)
- SAMD4A (sterile alpha motif domain containing 4A)
- APEX1 (apurinic/apyrimidinic endodeoxyribonuclease 1)
- VIM (vimentin)
- YTHDF2 (YTH N6-methyladenosine RNA binding protein F2)
- DCP2 (decapping mRNA 2)
- SENP1 (SUMO specific peptidase 1)
- YTHDF1 (YTH N6-methyladenosine RNA binding protein F1)
- ZFP36L2 (ZFP36 ring finger protein like 2)
- RBM24 (RNA binding motif protein 24)
- YTHDF3 (YTH N6-methyladenosine RNA binding protein F3)

Genes annotated directly: involved in, IBA (6):
A0A5F8ABZ3 CSDC2 FMR1 FXR1 FXR2 KHSRP

Further genes annotated to more specific terms (102):
- A0A1D5RGM0
- ADARB2 (adenosine deaminase RNA specific B2 (inactive))
- AGO2 (argonaute RISC catalytic component 2)
- ANGEL2 (angel homolog 2)
- ARID5A (AT-rich interaction domain 5A)
- AXIN2 (axin 2)
- BOLL (boule homolog, RNA binding protein)
- CNOT1 (CCR4-NOT transcription complex subunit 1)
- CNOT2 (CCR4-NOT transcription complex subunit 2)
- CNOT3 (CCR4-NOT transcription complex subunit 3)
- CNOT4 (CCR4-NOT transcription complex subunit 4)
- CNOT6 (CCR4-NOT transcription complex subunit 6)
- CNOT7 (CCR4-NOT transcription complex subunit 7)
- CNOT8 (CCR4-NOT transcription complex subunit 8)
- CPEB3 (cytoplasmic polyadenylation element binding protein 3)
- CSDE1 (cold shock domain containing E1)
- DAZL (deleted in azoospermia like)
- DCP1A (decapping mRNA 1A)
- DCP1B (decapping mRNA 1B)
- DCPS (decapping enzyme, scavenger)
- DHX9 (DExH-box helicase 9)
- DIS3L2 (DIS3 like 3'-5' exoribonuclease 2)
- DND1 (DND microRNA-mediated repression inhibitor 1)
- E2F1 (E2F transcription factor 1)
- EIF4ENIF1 (eukaryotic translation initiation factor 4E nuclear import factor 1)
- ELAVL4 (ELAV like RNA binding protein 4)
- FAM76B (family with sequence similarity 76 member B)
- FASTK (Fas activated serine/threonine kinase)
- FASTKD1 (FAST kinase domains 1)
- FASTKD2 (FAST kinase domains 2)
- FASTKD3 (FAST kinase domains 3)
- FASTKD4 (FASTK mitochondrial RNA regulator 4)
- FASTKD5 (FAST kinase domains 5)
- FBLL1 (fibrillarin like 1)
- FTO (FTO alpha-ketoglutarate dependent dioxygenase)
- GIGYF2 (GRB10 interacting GYF protein 2)
- GTSF1 (gametocyte specific factor 1)
- HELZ (helicase with zinc finger)
- HNRNPU (heterogeneous nuclear ribonucleoprotein U)
- IGF2BP1 (insulin like growth factor 2 mRNA binding protein 1)
- IGF2BP2 (insulin like growth factor 2 mRNA binding protein 2)
- IGF2BP3 (insulin like growth factor 2 mRNA binding protein 3)
- IKBKE (inhibitor of nuclear factor kappa B kinase subunit epsilon)
- KHNYN (KH and NYN domain containing)
- LARP1 (La ribonucleoprotein 1, translational regulator)
- LARP1B (La ribonucleoprotein 1B)
- LOC100271729 (uncharacterized LOC100271729)
- MAPKAPK2 (MAPK activated protein kinase 2)
- MEIOC (meiosis specific with coiled-coil domain)
- METTL14 (methyltransferase 14, N6-adenosine-methyltransferase non-catalytic subunit)
- MOV10 (Mov10 RNA helicase)
- MYD88 (MYD88 innate immune signal transduction adaptor)
- NANOS1 (nanos C2HC-type zinc finger 1)
- NANOS2 (nanos C2HC-type zinc finger 2)
- NANOS3 (nanos C2HC-type zinc finger 3)
- NOCT (nocturnin)
- NPM1 (nucleophosmin 1)
- NYNRIN (NYN domain and retroviral integrase containing)
- PABPC1 (poly(A) binding protein cytoplasmic 1)
- PABPN1L (PABPN1 like, cytoplasmic)
- PAIP1 (poly(A) binding protein interacting protein 1)
- PAN2 (poly(A) specific ribonuclease subunit PAN2)
- PAN3 (poly(A) specific ribonuclease subunit PAN3)
- PARN (poly(A)-specific ribonuclease)
- PATL1 (PAT1 homolog 1, processing body mRNA decay factor)
- PATL2 (PAT1 homolog 2)
- PDE12 (phosphodiesterase 12)
- PIWIL1 (piwi like RNA-mediated gene silencing 1)
- PIWIL2 (piwi like RNA-mediated gene silencing 2)
- PLEKHN1 (pleckstrin homology domain containing N1)
- PNLDC1 (PARN like ribonuclease domain containing exonuclease 1)
- PNPT1 (polyribonucleotide nucleotidyltransferase 1)
- PRRC2A (proline rich coiled-coil 2A)
- QKI (QKI, KH domain containing RNA binding)
- RBM47 (RNA binding motif protein 47)
- RC3H2 (ring finger and CCCH-type domains 2)
- ROCK1 (Rho associated coiled-coil containing protein kinase 1)
- SYNCRIP (synaptotagmin binding cytoplasmic RNA interacting protein)
- TARDBP (TAR DNA binding protein)
- TENT4A (terminal nucleotidyltransferase 4A)
- TENT5A (terminal nucleotidyltransferase 5A)
- TENT5B (terminal nucleotidyltransferase 5B)
- TENT5C (terminal nucleotidyltransferase 5C)
- TENT5D (terminal nucleotidyltransferase 5D)
- THRAP3 (thyroid hormone receptor associated protein 3)
- TIRAP (TIR domain containing adaptor protein)
- TNRC6B (trinucleotide repeat containing adaptor 6B)
- TNRC6C (trinucleotide repeat containing adaptor 6C)
- TOB1 (transducer of ERBB2, 1)
- TRAF2 (TNF receptor associated factor 2)
- TRAF3IP2 (TRAF3 interacting protein 2)
- TRAF5 (TNF receptor associated factor 5)
- TRIM71 (tripartite motif containing 71)
- TUT1 (terminal uridylyl transferase 1, U6 snRNA-specific)
- TUT4 (terminal uridylyl transferase 4)
- TUT7 (terminal uridylyl transferase 7)
- UPF1 (UPF1 RNA helicase and ATPase)
- VIP (vasoactive intestinal peptide)
- ZC3H12A (zinc finger CCCH-type containing 12A)
- ZC3H12B (zinc finger CCCH-type containing 12B)
- ZC3H12C (zinc finger CCCH-type containing 12C)
- ZC3H12D (zinc finger CCCH-type containing 12D)

Identifier: GO:0043488
Parent terms: is a regulation of RNA stability; is a regulation of mRNA catabolic process
Child terms with annotated genes: regulation of mRNA stability involved in response to stress (1); regulation of mitochondrial mRNA stability (7); mRNA stabilization (49); mRNA destabilization (66); regulation of nuclear-transcribed mRNA catabolic process, deadenylation-dependent decay (21); regulation of mRNA stability involved in cellular response to UV (1); regulation of 3'-UTR-mediated mRNA stabilization (7)
